Gene set: Complex lethal osteochondrodysplasia ORPHA:457378
Species: Homo sapiens
Database: Enrichr library Orphanet Augmented 2021
Set type: genes associated with a disease
Resource: http://www.orphadata.org/

Genes (101):
BRD10, MBNL1, RBL2, NCKAP1L, N4BP2L2, UBR2, YPEL2, KDM7A, MEGF9, ATOSA, SETDB2, ZNF25, ERO1B, AMY2B, PIK3CA, KAT2B, RCOR3, GOLGA8N, AGO4, RNF103, KANSL1L, ZNF383, DNAJB14, CREBRF, KLHDC1,
VAMP4, ARHGAP15, PTPRC, ATP8A1, DENND1B, TERF2IP, PAG1, LNPEP, CD38, WDR7, ASB8, IRAG2, HCFC2, MTMR10, CARF, SEPSECS, PPM1A, USP15, KLHL24, NCOA1, SNRK, RNPC3, ARHGEF6, ASB14, SMARCA2,
FBXL17, HYCC2, N4BP2L1, CYP4V2, HECA, SENP7, ZNF44, EPM2A, ZNF546, CPEB3, YAF2, ANKRD12, PLGLB1, ZNF540, ABCA5, ZC3H6, VPS13C, TMX4, GPR155, PCMTD1, ITSN2, PCGF5, EPC1, RICTOR, ARID4A,
PLCL1, FBXL3, TAPT1, CPEB4, PIK3R1, JAK2, HIPK3, CD84, XRN1, ZMYM6, AK9, SOS2, CNOT6L, LDLRAD4, CLK4, ZMAT1, CYLD, IKZF5, KCTD18, CRBN, LYST, CLK1, PPM1K, TMEM170B, DENND4A,
MAP3K2
